# LINC02701

Organism: Homo sapiens
Source: Enrichr library lncHUB lncRNA Co-Expression
Set type: genes whose expression correlates most with the named gene across public RNA-seq samples
Resource: https://amp.pharm.mssm.edu/lnchub/

Genes (100):
G6PC1 PYGM HRG SERPINF2 KMT5B CPZ MACO1 TRPV6 ASGR1 CPB2 FOXL1 CHKA F12 SAR1B IGFBP1 FOXP1 PTCH1 MRPL21 R3HDM2 TMEM220 ITIH3 ECI2 TEX56P ALB MIA3
TMPRSS6 CDO1 PPP6R3 SLC25A15 GC CYP3A7-CYP3A51P SLC30A10 ITIH2 UPB1 F7 TM4SF5 APOB RNASE4 SERPIND1 FBXO31 CYP2D6 GLI1 F2 TFR2 LEPR ONECUT1 SERPINC1 CPT1A SLCO1B1 F13B
OVCH1 IGHMBP2 CCDC125 PROC HAL SLC38A3 A1BG MPC2 A1CF HGD ASGR2 KNG1 HMGCS2 ACADSB PHYH CPN1 AMBP SLC43A1 IDH1 FOXS1 LRP5 FADS1 ITIH1 C5 CYP3A7
PAH SARDH IQGAP2 TF INSIG1 PC SPRYD4 VTN TMEM86B PGLYRP2 TTC39C PCNT SORD FMO5 SLC38A4 PAQR9 SLC22A9 PPP1R3G SNTG2 ANGPTL3 AMDHD1 KLB SHANK2 LHX4 EFCC1
